Usual interstitial pneumonia
Homo sapiens, Enrichr library Rare Diseases AutoRIF ARCHS4 Predictions

Set type: genes associated with a disease
Resource: https://amp.pharm.mssm.edu/geneshot/

Genes (200):
CAPZB, ARHGAP31, MMP9, CHMP4B, WDR1, SQOR, TPCN1, ZYX, RNASE1, IFI30, PLEKHO2, PRKCD, ABCC1, IL10RA, CCR5, HELZ2, MYO9B, WDR81, CTSA, CEBPB, CXCL16, ANPEP, RAB7B, SLC43A2, SLC2A6,
ELF4, CREG1, FCGRT, C1QA, LILRB4, TNFRSF14, MMP19, ISY1-RAB43, SIRPA, LRP1, TPP1, TICAM1, NINJ1, IL1B, TNFAIP2, GRAMD1A, FOSL2, PNPLA6, IER3, SPHK1, VASP, PXDC1, CXCL3, RIPK1, TCIRG1,
ACSL1, TNIP1, CD163, MAN2B1, ZC3H12A, STAB1, OSCAR, BCL3, RAPGEF1, CD274, TRIP10, SBNO2, SNX9, TRAF1, NFKB2, TNFRSF1B, CTSL, MYH9, USP12, RAB5C, FLVCR2, LAMP1, SRC, ABCD1, LACTB,
PSAP, TRIM25, CTSD, LHFPL2, CSF1R, RAB20, PIM3, RELB, EMILIN2, SIGLEC1, GNS, LRP10, ENG, ATP13A3, CCR1, IRAK2, PIK3R5, PLAUR, NUCB1, MGAT1, CYP1B1, CCRL2, HEXB, FTL, CLCF1,
DHX58, SIGLEC9, AP5B1, ARHGEF11, LILRB2, C3AR1, HCK, MOB3C, C1QC, CD14, NFKBIE, IFNGR2, GAK, TGFB1, SOD2, TMEM51, GRN, DRAM1, LITAF, EHBP1L1, GNAI2, TMEM127, NPC2, ICAM1, SPI1,
ADORA2A, TLR2, MVP, VSIG4, PML, CD4, RNF19B, PDCD1LG2, CTSB, ZDHHC5, ACP2, ARHGEF2, PLXND1, LGALS9, TSPAN4, MMP14, GBP2, TLN1, CTSH, IGF2R, IL13RA1, PFKFB3, AMPD3, TYMP, TOM1,
PPP1R18, IL1RN, OGFR, STX11, ARAP1, NFKB1, GPR84, GRINA, SLC15A3, LASP1, TFE3, PTPN1, TBC1D2B, SERPINB8, SOCS3, TMBIM1, SDF4, PLEKHM2, CTSZ, METRNL, ELL, CMKLR1, ZNFX1, TNFRSF1A, CHPF2,
NPL, PILRA, CAPG, ACP5, CD68, MAPKAPK2, SPSB1, ANXA11, PPARD, LGMN, FURIN, EHD1, MAP2K3, TNS3, UNC93B1, GAA, RAB35, NAGLU, CD40, CLCN7, SLAMF7, SLC16A3, FAM20C, MSC, TGOLN2
